GO Molecular Function AutoRIF
Organism: Caenorhabditis elegans
Source: WormEnrichr
Each entry lists genes linked to the term through PubMed papers that mention both.

## 3',5'-cyclic-nucleotide phosphodiesterase activity (GO:0004114)
Genes: kin-2, tax-4, gcy-9, crh-1, flp-19, pde-1, tax-2

## CoA hydrolase activity (GO:0016289)
Genes: ndx-8, mecr-1, K07C5.2, ulp-4, hmgs-1

## DNA-(apurinic or apyrimidinic site) lyase activity (GO:0003906)
Genes: ape-1, cep-1, trx-2, exo-3, apn-1

## DNA-directed DNA polymerase activity (GO:0003887)
Genes: nrde-3, nrde-2, sir-2.1, hpr-17, cel-1

## FAD binding (GO:0071949)
Genes: mtrr-1, unc-108, unc-116, spe-4, frh-1, sel-12

## G-protein coupled olfactory receptor activity (GO:0038022)
Genes: odr-10, osm-9, ufm-1, odr-4, F46C5.9, odr-8

## O-methyltransferase activity (GO:0008171)
Genes: daf-16, daf-2, nrx-1, pcm-1, age-1, comt-4, nlg-1, daf-7

## RNA 7-methylguanosine cap binding (GO:0000340)
Genes: ife-5, ife-4, ife-3, ife-2, ife-1, let-363

## RNA polymerase I activity (GO:0001054)
Genes: ced-13, egl-1, rpoa-2, cep-1, dao-5

## Rab guanyl-nucleotide exchange factor activity (GO:0017112)
Genes: unc-5, ipla-1, fsn-1, rpm-1, rei-1, rab-3, sax-3, glo-4

## acidic amino acid transmembrane transporter activity (GO:0015172)
Genes: unc-32, vha-7, vha-6, vha-5, vha-4, avr-15, vha-1, vha-11

## acyl-CoA dehydrogenase activity (GO:0003995)
Genes: acs-2, acs-1, acox-1.1, K07C5.2, acox-1.2, fat-7, klf-3

## calcium-activated potassium channel activity (GO:0015269)
Genes: unc-64, islo-1, unc-79, rab-3, slo-2, slo-1

## calcium-dependent phospholipid binding (GO:0005544)
Genes: dpy-17, gsnl-1, nex-2, nex-1, nex-4, nex-3

## carboxypeptidase activity (GO:0004180)
Genes: egl-3, cil-7, ccpp-1, ttll-11, egl-21, unc-104

## cholesterol transporter activity (GO:0017127)
Genes: mec-2, stl-1, ncr-1, mec-6, mec-10, mec-4

## fatty acid elongase activity (GO:0009922)
Genes: daf-16, fat-2, elo-1, fat-7, fat-6, elo-2

## fatty acid synthase activity (GO:0004312)
Genes: dhs-25, nhr-25, mecr-1, K07C5.2, sir-2.1, aak-2

## iron ion binding (GO:0005506)
Genes: sdhb-1, F21D5.3, fpn-1.1, egl-9, glb-33, mev-1

## metalloexopeptidase activity (GO:0008235)
Genes: egl-3, ltah-1.1, AC3.5, Y67D8C.9, anp-1, egl-21, unc-104, ltah-1.2

## methylated histone binding (GO:0035064)
Genes: rbr-2, lin-61, daf-2, pie-1, spr-5, hpl-2, jhdm-1

## nucleotidase activity (GO:0008252)
Genes: Y10G11A.1, paxt-1, exo-3, apy-1, apn-1

## peptide alpha-N-acetyltransferase activity (GO:0004596)
Genes: daf-16, daf-31, daf-2, natc-1, ard-1

## phosphatidylinositol-3,4,5-trisphosphate binding (GO:0005547)
Genes: daf-18, daf-16, daf-2, epg-8, age-1, bec-1, lgg-1

## potassium ion transmembrane transporter activity (GO:0015079)
Genes: kvs-1, sup-9, sup-10, unc-93, slo-1

## sodium:proton antiporter activity (GO:0015385)
Genes: acd-1, deg-1, pbo-4, nhx-4, nhx-2, pept-1, nhx-1

## steroid hydroxylase activity (GO:0008395)
Genes: daf-2, cyp-33E2, daf-9, daf-7, daf-12

## sterol transporter activity (GO:0015248)
Genes: mec-2, add-1, stl-1, mec-6, mec-10, mec-4, glr-1, slcr-46.3

## translation elongation factor activity (GO:0003746)
Genes: eef-1A.2, efk-1, fbf-1, rib-2, eftu-2

## ubiquitin-like protein conjugating enzyme activity (GO:0061650)
Genes: ubc-14, lig-4, ned-8, let-70, ubc-20

## water channel activity (GO:0015250)
Genes: hsp-70, hsf-1, aqp-8, daf-16, hsp-1, erm-1

